# oculomotor nerve formation

Organism: Bos taurus
Source: Gene Ontology annotations
Aspect: biological process
Evidence codes: IEA electronic annotation; ISS sequence or structural similarity

The process that gives rise to the oculomotor nerve. This process pertains to the initial formation of a structure from unspecified parts. This motor nerve innervates all extraocular muscles except the superior oblique and the lateral rectus muscles. The superior division supplies the levator palpebrae superioris and superior rectus muscles. The inferior division supplies the medial rectus, inferior rectus and inferior oblique muscles. This nerve also innervates the striated muscles of the eyelid. Pupillary constriction and lens movement are mediated by this nerve for near vision. In the orbit the inferior division sends branches that enter the ciliary ganglion where they form functional contacts (synapses) with the ganglion cells. The ganglion cells send nerve fibers into the back of the eye where they travel to ultimately innervate the ciliary muscle and the constrictor pupillae muscle.

Genes annotated directly (2):
- TFAP2A (transcription factor AP-2 alpha): involved in, ISS
- PHOX2A (paired like homeobox 2A): involved in, IEA

Identifier: GO:0021623
Parent terms: is a cranial nerve formation; part of oculomotor nerve morphogenesis
